Organism: Xenopus tropicalis
Source: Gene Ontology annotations
Aspect: cellular component
Evidence codes: IBA biological aspect of ancestor

Genes annotated directly: part of, IBA (4):
gar1 nop10 dkc1 nhp2

GO term: box H/ACA snoRNP complex
A box H/ACA small nucleolar ribonucleoprotein complex located in the nucleolus that catalyzes pseudouridylation of ribosomal RNA residues. The complex is composed of four different core proteins that assemble onto a H/ACA guide RNA scaffold that identifies specific uridines in rRNA for modification during ribosome synthesis.
Identifier: GO:0031429
Synonyms: box H/ACA small nucleolar ribonucleoprotein complex; box H/ACA snoRNP pseudouridylase complex
Parent terms: is a box H/ACA RNP complex; is a nuclear protein-containing complex; is a catalytic complex; part of nucleolus
